Set: phosphatidylinositol metabolic process (GO:0046488)
Species: Caenorhabditis elegans
Database: WormEnrichr library GO Biological Process AutoRIF Predicted zscore
Set type: genes predicted for the term from their co-expression with genes already linked to it

Genes (200):
rin-1, daf-4, C33A11.2, skn-1, C24A8.6, phac-1, gpcp-1, daf-8, ogt-1, cyld-1, miz-1, wdr-23, btbd-10, wnk-1, Y71G10AR.4, daf-19, pek-1, R06C1.6, F54C8.6, fbxl-1, zyg-11, unc-108, syx-2, siah-1, F32B5.6,
adm-2, hda-4, C44H9.5, nhr-88, mnk-1, pkc-1, M03C11.1, ulp-4, F53C11.5, ztf-17, sel-5, tbc-1, rbc-2, maco-1, F11A6.3, unc-33, daf-5, bris-1, ikke-1, xpo-1, nurf-1, Y6E2A.4, K10C3.4, nhr-4, ptp-3,
baz-2, nhl-2, plpp-1.1, rbc-1, ZK355.2, F26F12.3, mig-38, W07E11.1, unc-73, F53A2.9, allo-1, vab-1, egl-10, unc-94, dpy-21, B0546.3, psd-1, Y50D7A.8, unc-40, fkh-7, F47B8.2, ipla-2, tol-1, F56C9.10, mef-2,
pis-1, tbc-14, atf-7, kpc-1, num-1, nhl-3, frm-7, M01H9.3, daf-1, sek-1, rpi-2, tbc-13, M02E1.1, T04C9.1, sma-9, lat-1, unc-51, tps-1, vps-50, zer-1, K09F6.9, let-765, zfp-1, M01B12.4, R02F2.1,
lst-6, frm-10, dyn-1, sam-10, T28B11.1, dcap-2, egl-27, Y43F8C.3, csk-1, K09F5.6, nhr-71, toe-4, nhr-20, aap-1, nhr-243, scrm-1, toca-1, unc-34, trpp-9, olrn-1, gid-2, nipi-3, ipla-6, sea-2, tex-2,
grk-1, ced-1, rabx-5, let-526, ing-3, lin-45, nhr-154, unc-16, ark-1, clp-4, set-16, F28C1.3, ndrr-2, egl-4, cam-1, mbk-2, nhr-274, R04E5.8, F58D5.5, mfb-1, dmd-9, cpt-1, dkf-2, ZC443.3, efk-1,
ubc-8, snx-27, daf-3, unc-84, oga-1, jmjd-2, Y39G10AR.11, ncl-1, hmp-2, hil-1, fnip-2, pho-5, aakg-4, gldi-3, wdfy-3, kin-4, piki-1, plin-1, C17H11.2, nhr-126, vhp-1, mtm-3, mml-1, camt-1, sup-37,
clr-1, supr-1, C18B12.4, dip-2, ten-1, magi-1, gei-17, Y57G11C.18, ksr-1, plx-1, unc-26, pde-3, Y32H12A.8, fmil-1, etr-1, Y54G2A.26, phkb-1, lin-59, pde-2, ist-1, cbp-1, vps-32.1, Y44A6C.1, sur-2, rrf-2
